# BIOCARTA_RHODOPSIN_PATHWAY

Organism: Homo sapiens
Source: MSigDB 2026.2.Hs, BioCarta pathways

Visual Signal Transduction

Members (11):
- RHO (rhodopsin)
- RCVRN (recoverin)
- PDE6A (phosphodiesterase 6A)
- GRK1 (G protein-coupled receptor kinase 1)
- GUCA1ANB-GUCA1A (GUCA1ANB-GUCA1A readthrough)
- ENSG00000236754
- SLC25A18 (solute carrier family 25 member 18)
- PDE6G (phosphodiesterase 6G)
- SAG (S-antigen visual arrestin)
- SLC25A22 (solute carrier family 25 member 22)
- PDE6B (phosphodiesterase 6B)
